Organism: Homo sapiens
Source: miEAA, NPInter mature

microRNAs (1):
hsa-miR-106a-3p

microRNA set: RP11-445H22.3
